BACH1 (BTB domain and CNC homolog 1) (part 1 of 2)
Homo sapiens, GTRD 20.06

Method: at least one ChIP-seq meta-cluster of the factor in the promoter, -1000 to +100 bp from the transcription start site

Bound genes (5297):
AC108693.2 DOK1 ACSM3 FBXW7 CDCA2 PHB2 SLC9A5 NPTN LINC01844 SEPHS1 KCNC3 TMEM248 LPXN SLC25A33 PITX2 LINC00706 ENY2 ENSG00000273596 RBM12 PIH1D2 TRIM26 MAU2 RNF19B RAB7A ARL15
NPRL2 SLC45A3 ENSG00000238266 FAM76A FOXP4 IL6ST AL049775.3 DUSP16 SPATA2L ENSG00000278144 VPS29 LCOR LGALSL ST3GAL4 SLC25A32 RAB10 RN7SL371P WDR38 MSI2 ZCWPW1 UTP20 TOM1L2 ENSG00000268364 ZNF77 TRMT44
DENND6B LRRC42 NUBP1 PARP1 PPIL4 PLXDC1 ARL6IP4 ZC3H12C ETV5 SEPTIN10 AC133552.5 MYO18A H3C10 RPL18 WDHD1 SFR1 CPEB4 PAN2 TTC27 MIR4674 TM2D1 MADCAM1 CCDC18 LSM14B SLC47A2
UHRF1 EID1 ZNF395 SELENOS GALNT11 Z93930.2 NECAB2 MCRIP2 ENSG00000254732 E4F1 YTHDF1 KCTD1 TMED7-TICAM2 MYC ROM1 MACF1 TMEM41B PUS10 CPNE1 ENSG00000258325 IGF1R UQCRC1 ELOVL1 PADI4 AC010504.1
ENSG00000276805 GAPDH AC012358.3 HMGN2 WDR5B-DT NCOA7 MIR5696 AL359258.2 SLC25A36 OGFR PLD3 MACO1 CCDC88A ENSG00000230084 HUS1 COG1 MIR4767 ENSG00000223478 PSMA3-AS1 MAP2K4 ZDHHC18 OGG1 HIRA SPAG16 ENSG00000168852
HSPA5-DT OPA3 CYB5R4 RFFL C8orf44 HNMT KCNK6 AC007663.3 ENSG00000237154 NORAD CETN3 FHIP1B RAD21 AL161640.1 MRPL40 LAPTM4A KCTD11 ECI2 AXIN1 FLOT1 ENSG00000187172 APP-DT RRAGD BCOR ENSG00000278050
PKIA TCERG1 CCNB1 SLC39A9 FSCN1 CYTH4 SPTY2D1 NPEPPSP1 TMIGD3 PRKAG2 PYCR3 CSDE1 CDK19 LATS2 MRTFB TTC13 TAPBPL AC016257.1 OSBP ENSG00000240875 C10orf95-AS1 SEPTIN7P13 MTFR1L CAB39L H4C2
KATNIP RASSF7 POLR3H YIPF7 MED27 ENSG00000213888 MIR3912 NAA50P2 EPN1 LMBR1 TLK2 ENSG00000256950 ENSG00000278862 GPR158 IRF8 ZNF25-DT CCDC117 ENSG00000245059 ZNF280D ABHD18 RNPEP PIGF NDUFC2-KCTD14 MAST1 BCL7A
MRPS31 RPL5P24 SARNP MPHOSPH10 DNAJC3-DT FUBP3 BPTF RPS8 CLDND1-AS1 PHF12 TMEM263 ZNF789 AC004803.1 KPNA3 NECAB3 ILF3-DT COPA SNHG7 OGT POLR2C ZNF580 ENSG00000250771 C1orf174 DYNC1LI1 DDR2
HDAC3 ODAD3 SLC38A6 ENSG00000214439 DLL1 LRP1B PSMD7-DT MINDY2 MZT2A SSBP1 DNAAF10 ENSG00000238018 ENSG00000237436 TMEM91 RHOBTB2 AC006974.2 GTF3C1 PRPF19 MLXIP SP8 VCP PLXNB1 MYBL2 SDAD1P1 FBXO28
KRTAP27-1 AL512598.1 PRPF40B ATP6V1G1 CLCN3 RAB29 PSME1 ZNF575 Z93241.1 CCDC47 TERT NSD3 PSMB1 SOWAHC SLC43A2 PPIL2 PRDM10-DT ZC3H10 RUVBL1 DAPK1 RAB27A RBM38 KIF3A DENR COL19A1
IL1A UBQLN1 MAP2K1 UBA52 RPS17 RINL IL21R BAZ1B SERPINB5 ORMDL1 ATF5 BOLA1 DHRS7B SLC52A2 DUSP14 C12orf43 AC099482.1 LOXL3 ENSG00000245322 ACAP3 AC087521.3 MEIS2 THUMPD3-AS1 STX11 ENTR1
GPR157 GATAD2B MBP FO704657.1 ENSG00000260274 PIEZO1 ENSG00000224505 SPRED2 RNF144A MAP3K3 CCDC157 TOX4 PNMT KANK2 RPL23A TEX19 GREB1L TIPARP RAB14 SNX4 ABT1 SHOC2 ENSG00000260778 SLC30A9 BAZ2A
UBE2V1P4 AC004832.4 STK17B ZMIZ1 MIR4453HG GDPGP1 RO60 KMT2A INO80 AC006581.1 ADK ENSG00000256861 RNU5B-1 RETREG2 SLC35D1 LINC02863 SSB TMEM39A DKK1 UBE2S FAM3A ATP5MC2 Z95114.4 AC093249.2 ENSG00000253669
ENSG00000063587 ZC3H12A LOC124900275 SLC25A4 BICD2 FAM149B1 AP5B1 FTSJ3 ILF3 NABP2 HIF1A HMGCS2 ENSG00000270269 DLEU1-AS1 CTSB CCDC9B RNF216 KPTN DOHH PPP2R3B BCL2L13 ANAPC4 ARHGAP33 DNAJC9-AS1 RGL1
CXXC1 HOOK1 BBS7 ENSG00000249494 ANKUB1 ENSG00000260000 HNRNPC PMEL EXOSC7 AC015912.3 LYSMD3 RUMY1 TEX30 TMEM117 HTR5A TRIM65 ENSG00000253186 ENSG00000120709 EGLN2 STXBP3 FAM120B SPRYD7 RMDN2 ETNK1-DT RAB25
FAM50B ENSG00000225675 MIR3188 DGCR6L LSM2 AARSD1 MRPS35 RND3 BACC1 EHHADH ARHGAP18 SMCHD1 TOR3A SGK2 AC117394.2 LARS1 RAB40C TRMT2A EHD1 BIN3 ENSG00000254692 TIMM22 RWDD3 CHAF1B MRPS16
COL1A1 FBXO22 SUPT6H KLF16 ZNF736 TBCK IRF4 MCFD2 VAMP1 TMTC3 ALDH1A2 MAN1C1 ANAPC16 TCF3 MSL2 CDK5RAP2 IFT57 ARL4A SLC19A2 NMRAL2P RGP1 ANKS1A ENSG00000260828 DDI2 SERF2
TRAF3 KDM5A ENSG00000278922 CCNQ AL354707.1 MIR5188 SMIM30 DERL2 RRAGA ENSG00000228293 NAA80 ENSG00000224897 TENT4A KRT10-AS1 H4C13 AC135178.4 NAGLU FBXL18 SLC7A8 RIMOC1 RPS6KA5 XPC TSG101 ERC1 PPWD1
MPG BCAP29 FANCD2 MTNAP1 TMEM175 MRPL1 APIP MIR4512 ZNF721 VANGL2 ARID2 AC010333.3 PTPN23 AMN1 NAA16 CDK5RAP3 RN7SL2 PRXL2C TMED7 STUB1-DT TSEN15 SNHG1 ZNF460-AS1 SRPX2 DENND3
CPNE2 MIR378D2HG CDK11A PLEKHM1 TNFRSF19 MYO5A ENSG00000124593 POLR1H DYNC1LI2 TBC1D10A AC243965.2 TMEM201 IBA57 S100Z ENSG00000261067 ADAM18 ARL5B ZYG11B PMPCA MMAB TAF11 MPV17L2 AC073530.1 ZFTRAF1 OGFOD2
RNA5SP180 SERPINB9 MTLN MYO19 GOLPH3L HELB TRAPPC10 PPM1A SFXN5 AL158817.1 TUFT1 TP53BP1 NFATC3 NDUFA6 PSMB3 SRGAP2 USP45 EPS8L3 PGPEP1 STYK1 ARL4D MIR3180-5 REPS1 B3GNT2 MRPL4
SLCO4C1 GMCL1 ITGB1-DT SLC4A2 ENSG00000225981 ENSG00000258999 TH2LCRR THEM6 MT2A SLC35A5 TIFA DPY19L2P2 ENSG00000188365 TMC6 HEPH AREL1 ENSG00000215154 ANKRD11 CNPY2 NUP37 PTMA TMEM179B REV1 WHR1 AL590385.1
HPCAL1 AF124730.1 CASP4 TNRC6C CSRP1-AS1 LOC122526780 ENSG00000272752 ATP8A1 MVK XTBD1 LPIN2 GSTP1 NME1 ERP29 ENSG00000282527 CEP83 ZNF713 BRAF EEPD1 WNT2B DYRK1A GATC HDIP1 POLR1F GNPDA1
ACVR1 TYK2 SIRT7 ASCC1 DIAPH1-AS1 MYO3B-AS1 KCNIP4 GLMN RN7SKP168 USP10 SLC35F5 LENG8-AS1 AP000347.2 DGKH EFHC1 DTD1 SYNE4 NUP62 CHMP3 SLC52A3 ACIN1 FBXW9 ENSG00000250562 COXFA4 TOMM6
RNA5SP122 CCDC146 TNRC6A PPARGC1B FAM78B MARCHF8 N4BP3 CHCHD2P1 DCAF6 TRIR MRPL33 RORA-AS1 ADNP-AS1 PARP16 MRPL19 ENSG00000280607 RAB35 AC091271.1 CUL9 ANXA2 PRR3 THAP7-AS1 DECR2 RGS19 ENSG00000273257
COMTD1 RAB5B ENSG00000272734 CHD1L RPL26L1 CLPB SPOP ENSG00000260669 TCF7 C1QBP PTTG1IP STX1A LINC02256 H2BC8 AP3S2 FTSJ1 PRKCSH PRMT2IP RNFT2 TTC39C B4GALT3 ITFG2-AS1 ENSG00000227097 NOC2L SLC24A1
CIAO3 RAG1 NPAT CDK6 ISG15 BTG3 MTHFD2L DEDD TAF4B SERPINB1 TLE4 THAP2 AL162591.2 C18orf32 SCLY SEC23A SOCS4 PINX1 CNOT10 ELP5 GOPC RMDN3 IL17D HMBS CFLAR
AC012150.1 SOX2-OT LOC127814295 HDGF SNHG17 MRPS5 CASC11 PSMB5 GSTO2 TSPYL1 VEZT LRIG3 RASSF1 UBE2E1 CTTN RAPGEF6 RAB2A RGS6 DHX35 ENSG00000256100 CASP3 IFT56 DCTPP1 OASL PNKD
C1orf226 POM121C PEDS1 COPZ1 ZNF169 GSTK1 LOC101928893 ENSG00000257433 AC024575.1 ENSG00000228327 PDPR ELMOD2 RIOK1 HAGHL CEP44 ATP5PD EIF1 CFDP1 ENSG00000226427 SLC9B1 FASTKD4 RAB17 DRC4 TSPAN14 PBX1
MRPS21 SLC25A42 BSN-DT TOP3B ENSG00000253395 TGFBR2 FDXR RAP1GAP2 LTN1 VPS9D1 THSD4 GAN CAT LINC02985 MIR3662 PDAP1 PRKAR1A AC134772.1 GPS2 KGD4 ENSG00000247324 NUF2 MSH6 RNU6-107P PAOX
RHEX LEPROTL1 POT1 BUD23 SH3YL1 SMU1 ZNF852 P2RX4 LINC02331 TLR6 MKRN2 GPR146 VSIR ENSG00000271380 ASCC2 MYO10 LINC01635 ENSG00000255139 GALK1 RBM4B SH3BP5L DNAJC17 AC022784.6 MRPS14 ZNF391
GCC1 ENSG00000237021 ENSG00000260101 RELA CLK3 PCIF1 ARMC10 CACNA2D4 SCAMP5 PSME3 MCMBP H3-3A RGS20 PICK1 MAFG MFNG RABAC1 RNF7 CACNA1D ARRDC3-AS1 C2orf92 SLC38A2-AS1 CXCL8 KXD1 LRRC56
ITPK1 MIR4655 RNASEH1 TOR1AIP1 LRCH4 MGC16275 TDH WIZ UBE2M MIA2 ZSCAN31 ENSG00000119812 GALK2 PDE4A CACUL1 HYAL2 ZSWIM8 ICAM5 AC016738.1 GRIK1-AS3 PSMB4 CABIN1 DMPK MT1X ENSG00000229386
GUCY1A1 XAB2 PIAS4 RUBCNL NAA38 MAD2L2 SLC25A3 ZSWIM1 SF3B6 DMTF1 SMPD4BP DAGLA SCRIB SRD5A3 AP001062.2 GPN1 ETV2 DDX5 BLTP3A RALGAPA1 CD55 TRIP11 APOLD1 GPR39 DNAJB11
MXD4 TBPL1 CNOT7 ARHGAP31-AS1 ARFGEF2 KCNH1 POP5 TMEM52 FAM76B TBC1D1 UQCR10 EXT2 ENSG00000259375 ENSG00000237854 VTA1 GEMIN8 SMYD4 MKKS MRPS15 AURKA ENSG00000223734 LOC730668 SEC1P DIAPH1 ARID1B
STXBP5-AS1 MAZ TFPT ENSG00000227799 USP6NL ENSG00000256128 ZNF770 MIB2 CSTF1 CAP1 AC145285.3 ENSG00000250222 IDUA LINC01962 LINC01909 CAV2-DT SCAF11 PSMA3 HDAC4-AS1 R3HDM2-DT BOD1L1 NSMAF RBM8A IMMP2L C8orf88
UQCRQ ENSG00000178636 MTBP TUBA4A SUN2 GCN1 RWDD3-DT EFNB2 UTP14A ASAP1 MATCAP1 TAF10 LINC00543 GDE1 BX284668.6 H2BC18 SNORD55 PATZ1 ENSG00000272888 SMG1P5 PDPK1 HS1BP3 NFE2L3 PPP1CB LONRF1
UFD1 BRD8 CIAO1 CCNL1 CFAP99 ODF2L C11orf71 LOC124901405 AC126763.1 DLGAP1-AS6 HM13 PTPA NLN ZNF830 BTBD1 ADORA2A MMP9 ZMAT5 OMA1 ST7-OT4 SS18L1 TLCD3B TAF4 KLHDC10 ABHD13
LARP1 RGL2 ERV3-1 MKS1 INTS11 ITFG2 ABCC5-AS1 ABI1 HSD17B1 PRKCA LPGAT1-AS1 CCDC66 STRIP2 LRRC14 WDR7 AC017002.1 HECTD1 ELP3 USP34-DT MAPK6 KCNIP2-AS1 SYCE2 AK2 EBP WWC3
ENSG00000272205 AL672277.1 ZNF620 TIGD3 ENSG00000245750 ME1 GOLGA7 ZFYVE1 NFKBIA CSPP1 CSNK1E ZDHHC14 MANCR MIR4435-2 FAM222A TATDN3 VCPIP1 MCM10 MRPL46 TRIP10 TMEM259 FRG1 GRAMD1A NDUFAF1 LOC100506235
RPRD1B ENSG00000266959 HOXA9 GTF2H3 LNC-LBCS FER CDK2AP2 EBPL GSDMC FLJ30679 SMIM10L1 MPC2 LINC02642 ANO10 TMEM222 ISG20L2 RNF41 MFSD8 IL1R1 MYL11 SLC25A16 GABARAPL1 NAGPA-AS1 SLC4A7 CCDC90B
GALNT1 UGDH TMEM167B TXNDC11 MRPL13 TMEM87A NIFK-AS1 AC013394.1 THAP9-AS1 TPP2 GIPC1 SEC24B-AS1 KLHL35 AGRN AC007881.3 DCTN3 PITHD1 PSMD5 LOC124900268 USP53 MDM2 C2orf69 GRAMD2B SNORA63B ZNF574
COQ8B TPCN2 ZBTB20 MIR7845 AC135279.4 ENSG00000264057 AFF4 ARFGEF1-DT TENT4B C1D ENO1 DRC9 KMT2C ZNF133 RPL7AP82 BSDC1 TSSC4 ITGB7 DAPK3 CELF1 PPP1R2 IL15 POLR1E ZBTB4 PKD1P6
TMCO6 ZNF791 RHOXF1-AS1 AL691432.2 SPHK2 MBIP FECH LINC01484 CR1 FOXP4-AS1 MRPL55 GLI4 PNO1 PPAT SMURF1 RPRD1A TMEM144 TULP2 TRIM9 INTS10 PARP2 ENSG00000279283 TRIM28 MIR762HG FOXN2
GDF9 TNIP2 NDUFA10 CTBP1-DT LINC02159 GUSB PAXIP1 PDS5A AL031665.2 PRRC2B MIR3913-1 ETFBKMT AHI1-DT DNAJC27 RPL39L UQCC6 DMTF1-AS1 CZIB-DT SLX4IP DNTTIP1 SYNE2 DDX42 SNX10 MYG1-AS1 ECI1
KIF2C PLEKHG4 AL353801.3 ITGB1 AC090607.5 VPS11 RBM42 AL356488.2 ENSG00000255045 PTBP2 ENSG00000270604 TAFA2 CIDECP1 RNF40 CAGE1 DBIL5P BCL2L1 SCMH1-DT CHMP7 STARD3NL ECD MTPN LRRC51 RNF157 AASS
SQOR TSNARE1 PRKG1 PAFAH1B1 RNF145 LINC01089 FHIT GPCPD1 SRSF7 ABHD2 ULBP3 PPP1R18 ZNF460 COQ8A ACTR1B SRRM2 PITPNB RACK1 MIR1302-3 REXO2 SLC35H1 JTB DENND4C RAB11FIP1 MAPK7
YAF2 DENND2D UQCC4 PTCD2 PAM EIF4A1 H2BC5 CANX INO80B-WBP1 ENSG00000280186 ENSG00000280331 NMUR1 SH3TC1 TUT1 FAM227B RNF139-DT CDV3 HIVEP3 ACTN4 PSMD3 CACTIN ING1 CCND1 ENSG00000256028 ENSG00000280138
CDC42 STK3 SNRK PSPH FRMD6 KCTD7 SP4 SDCBP2-AS1 AFTPH DGLUCY CDCA5 RPIA PI4K2A PGAP2 IRF9 GATM BMF ZNF217 ENSG00000223475 CDC73 B3GALNT2 ENSG00000250762 TCP11L2 ARHGDIA HOOK3
ZFX-AS1 UBXN2A ENSG00000213033 BTBD9 PEX7 MIR4530 ENSG00000267477 FTX PAICS PARN MPC1 FLG-AS1 MSMP GSK3A CCDC163 SAP30-DT DDHD2 RBM18 KIAA0319 SMAD1 HAPSTR1 SRSF3 FBXO34 MAP3K9-DT AC135050.5
AC055811.3 GUSBP11 YKT6 MSANTD3 SLC7A6OS ENSG00000224467 FRG1HP PCDH1 CLN8 DLST FHAD1 NDRG3 TTC28-AS1 TNFRSF13C UBFD1 SHISA5 ANKRD28 EPC1 NME1-NME2 LOC105372430 AC068205.2 SBNO1 KNTC1 CYB5R1 LMO4
UBE2Q1 BRD10 COX7A2L RNU6-316P USP5 SETD3 ENSG00000258101 LINC01347 AL365436.2 RFX1 LMNTD2 DCUN1D2 UBAC1 CAND1 HNRNPDL MSL1 RFC4 DMXL2 ACE2-DT PRKCE AC093484.2 LOC105379327 MCM2 ZDHHC7 RNU6-411P
ANAPC2 TMEM237 KPNB1-DT MAPK8IP3 VTRNA1-2 WEE2-AS1 TBC1D9B H2AZ2-DT GMNN LYSMD1 AIP RPS19 EMG1-1 MIEN1 B3GALT9 ENSG00000273189 ZNF775 C6orf47 KIAA1191 CMTR1 ENSG00000253390 CDCA3 CMC2 SQSTM1 FOXN3
PSMD9 RNU1-108P AL627171.1 B3GAT3 AKR1A1 GRIN2C ENSG00000260404 TPRN SEC13 JUP HMGB1P50 EYS VDAC2 DDX50 ENSG00000238166 VPS4B SOD2 EEF1A1 AKAP9 TSACC LINC01275 SSR1 MIR223HG UBE2D4 LLGL2
AL121906.1 UBE2W LOC124900193 MAP4K4 GLYR1 ZFAND2A-DT PCGF5 H2BC12 LINC00355 VIM DCDC1 CCNT1 RNPS1 COQ9 SF3A1 MAGOHB EIF4A2 ENSG00000259316 CFAP263 PAPOLA LINC01409 PSD3 MNT AL109614.1 AK6
ENSG00000260081 LOC101927609 ARHGEF2 DAP3 GLT8D2 ARIH2 SS18L2 FRMD3 MIR4458HG SP3 TXNRD1 CYSRT1 PSMD12 OTOF GRSF1 AC010997.3 CNGA1 ABCE1 PI16 METTL26 AC027682.6 CFAP410 LRP2BP ENSG00000235549 UPF2
HSF2BP AC008686.1 ZCCHC9 LMTK2 TENT5A PXDC1 ACTN1-DT PAPSS2 DDX59 BTG2 RPL21P122 NUS1 OTUD4 ZC2HC1C RPL12 CCT7 MPV17 KPNA1 LINC02870 DCP1B METTL1 ENSG00000253335 PARP8 C19orf25 LDAH
USP54 GNS ZNF555 L3MBTL4 RPL10A ZNF844 CFL2 ENSG00000279781 NMT2 NDUFB10 AC008063.2 LINC02777 MIR153-1 RSPH3 MRRF UNC119 TMCC1 ANO8 PSMA6 AC239799.1 SLC27A1 ACAD10 BMAL1 NUP153 ANAPC13
UBAP2 ZBTB48 FBXL6 FDXACB1 DAP AMDHD2 CYRIB LTBP4 ABHD5 MSANTD4 ADGRL2 LOC105372705 YPEL5 RNU4ATAC SOX18 MARCHF2 ELL2 IKZF3 ANKRD13C RPAP2 SAT1 AVPI1 DFFB ATAD2B TREX1
PNMA1 PDGFA ETS1 SND1 ZFP36 ENSG00000233396 FLCN RNASEH2A EPRS1 RESF1 SEC23IP EIF3M ZC3H15 CDK13 LINC00881 LPCAT1 Z82244.2 C19orf53 AP2A2 MOB4 ARMH3 AP3S1 SEC24A C6orf62 ZNF426-DT
ZNF668 TMED5 SNRPC ENSG00000229048 CPNE4 LYSMD4 NUMA1 RIPK1 POLR2D APMAP MZF1 ELMO3 EIF2B1 PACS1 AIMP1 TLE1 SRC TOMM7 SPTBN4 ZNF92 FBXL9P H4C1 DNAJC27-AS1 RPS20 EPC1-AS1
UBE2N CDK14 NUDT14 CLIC4 CIRBP NOL3 SCAMP3 UBR2 ANKLE2 USP14 ENSG00000144785 ENSG00000227671 ENSG00000260233 EXOSC9 LOC124904917 HDAC10 GPI TTF2 COLGALT1 SMARCAD1 FMC1 IMPDH2 DHX30 P4HB AC008734.2
MAPKAPK5 FAM234A AC005899.8 SEMA3C RASD2 TRAF4 GLRX KLC1 SMIM20 NFE2L2 LSM5 LINC03015 OPTN ITGB3 NOLC1 DPYSL2 RPL27A H3-3B FAM157D NANOS3 ZFP91 MYL12B PDZD2 ARHGAP26 PHF10
MUS81 RFC2 KIF22 KLHL36 RPL28 NEDD4L SNX18 FBXO34-AS1 PTCH1 AC026785.3 SPATA20 BABAM1 SERP1 SNRPA1 VPS37B HYKK CHTF8 AGO2 CACFD1 DGKA ITPRIP REST SEC61A2 NOTCH2NLA LIN54
PRKCH FZD1 SLC38A1 CLN5 ENSG00000234233 GABRB3 CAV1 MIR4734 BX255925.1 PMF1 CASC2 RTKN AC108136.1 LIMS1 TTC6 TYMP SYPL1 AC007686.3 ENSG00000235910 MTMR10 NRF1 SSBP2 GAREM2 JKAMP RRAS2
PPP4R4 WBP1 NFS1 NARS1 GPR137 ENSG00000268400 TOM1 FNTA AC079834.2 MAP4 TMEM18 GNAL SPN CAMKMT BCDIN3D MISFA TM6SF1 RTF2 ZNF687 NEDD9 PURB NDUFV3 ENSG00000233937 CCDC86 PRR5
TMEM243 AC026803.2 EXO1 SPATA2 MAP3K7 ZFYVE28 ENSG00000274798 HIBCH KRT10 TOP2A SDHAP2 INTS14 VARS1 AL121985.1 LOC101928708 SECISBP2 AC008738.1 ADNP2 KPNB1 HSPA1L H2AZ2 LFNG IL17RB VPS54 MIR194-2HG
CMIP TBC1D13 AC020922.4 ENSG00000267280 SPRYD4 DPY19L1 SREBF2 ENSG00000273571 PPFIBP1 ENSG00000181222 UBE2E3 KITLG PRDM11 MROH8 AMFR UBE2K CEP57L1 UBE2V1 LINC01287 AMPD3 SPAST ZNF490 NSMCE1-DT RFESD TFE3
FBH1 CBR3 DNAJB6 ZNF444 MGAT5B CWC25 ALDH3A2 HEXIM2 ENSG00000263370 SPRY4 ENSG00000197536 VEGFA IL6ST-DT ERLIN2 NECAP1 AGAP3 ATPAF2 IAH1 ENSG00000227398 TMCC1-DT ENSG00000255073 ENSG00000215790 CARNMT1 GET4 YWHAB
SEC24B STRIP1 POLDIP2 GNB1-DT C6orf89 CHMP4A ENSG00000254699 GFI1 TFB2M KNL1 TTBK2 ADCY3 ENSG00000275201 PTPN1 B4GAT1-DT ABLIM2 RBSN SYNCRIP TBK1 BMP8B SERTAD1 EIF2D LNX2 CSRP1 SLC36A4
SH3RF1 SLC1A4 FGGY AC018521.3 TPRXL RAB11B ENSG00000223485 ENSG00000232912 HNRNPF AFG2B TLK1 CAPS2 RGS10 RNF215 RNU5A-1 PSMF1 GFM1 SKAP1 RAD23A PRIMPOL NBPF1 LOC105370792 ZBTB44 PDXDC2P RALBP1
KIF3B AC099314.1 ZBTB38 ENSG00000254275 ZNF236-DT GOT1 RSAD1 TRIAP1 ANKHD1 MAPK1 CA13 SLC45A4 DELE1 NRG2 FAM50A DGAT2-DT RASSF4 SDF2 ENSG00000188185 DXO SLC12A6 ENSG00000272438 EZH2 HMOX1 AASDH
RECQL5 PPP1R3D GCFC2 RNF187 IL4R F8 TIMM50 MLLT3 JAML SUGT1P3 PNPLA3 CIC CLOCK TNS2-AS1 MIR210 AP1S3 LCTL ENSG00000272645 AC121757.1 ANAPC10 UTP4 ZFYVE19 PRR7 NPW NUDCD1
CHD2 GPR3 RASSF1-AS1 GLO1 LOC100505942 NT5DC1 RAB2B C6orf120 ZBTB1 H2AX UBE3D POLD3 TRAPPC3 AL138767.1 THG1L PRKG1-AS1 LNCATV SAPCD2 SOS2 PEX39 TMEM79 ADAT3 FNIP2 CCNT2 ENSG00000255257
APPBP2 DTNB ENSG00000167774 AC026471.4 YWHAH ESYT2 BANF1 AL645941.1 ADORA3 ENSG00000270024 AC010198.1 DDX49 FANK1 SPART-AS1 TUBB LTB4R TEDC1 AC006483.2 PIGW BIVM DGKG LINC02482 SNAP29 AC092944.1 DNAJA2
ACP1 CCDC136 SLC15A4 RAPGEF5 ENSG00000283590 CAPN5 NSFL1C ZNF440 AC074029.3 ZNF441 ZSCAN21 C9orf85 YOD1 CCDC121 IBA57-DT ENSG00000231513 FUOM HTT-AS B9D2 MDC1 ZNHIT1 NOL11 AP006287.2 OVOL1-AS1 EGR1
LSM8 ENSG00000261147 BNIP2 NR3C1 PREX1 FHIP2B ENSG00000271888 GNAS ENSG00000246596 RNH1 ENSG00000151067 ENSG00000225642 HINFP GGCT SLC3A2 FAM174B IL4I1 MBOAT2 PCGF3 RP1 PCGF1 FLT3LG ARV1 GCSAML RAI1
DCTN4 TMEM44 GRAMD4 KCNQ4 TTC1 DHDDS HM13-AS1 SMARCD3 MTMR2 COPS5 ENSG00000272562 ARFIP1 POU6F2 DYRK2 AFF4-DT FBXO21 PPFIA4 UGGT1 NCBP1 TOMM34 MAN2C1 RN7SKP123 BMP1 ISLR2 PPRC1
GNG4 KLHDC4 ENSG00000253695 CPSF4 ING4 GIPR SUGT1P1 SNORA72 CASP2 STMN1 ENSG00000272663 TMEM234 IRGQ DTWD1 EIF4B NEAT1 AC139149.1 NOL9 AL033528.2 AL353771.1 NEO1 FAT1 ZFYVE21 HCG20 SYT17
PRADC1 FUNDC2 B4GALT4 ENSG00000253981 RNU6-797P MYEOV AGFG2 SRRT AC027801.3 ALAS1 D2HGDH ZNF571 TAPT1-AS1 FOSL1 PIGX NR6A1 ENSG00000227540 SNHG16 SYN1 SNN MED6 TUBGCP6 KDSR-DT ENSG00000257622 ICA1
GALNS SGPL1 RDX AC103702.1 RPA1 XRCC2 ILRUN-AS1 ZHX1 BRI3 CCDC137 MAPKAPK5-AS1 STRBP GSS TXN2 SLC41A2 AC006449.6 CLBA1 PFN2 TRAPPC9 RUNX3 PITRM1 AL353708.1 DNAJC8 ZNF425 CYB5A
ERMP1 MAP2K3 SEPTIN7 SPIRE1 USP48 SLC39A13 ATP6V0E2 ZNF786 NUMBL TSC22D1 LINC01914 DGUOK ENSG00000244627 NSMCE1 MAD2L1BP TRMT10A EIF4H RPS27 CCR3 LRP3 ASB9 ATL2 SKA1 ACE2 DHX15
STXBP1 ABCC10 UBE2E2 ABCC3 EPS8 CDC37L1-DT PGM5P2 PDXDC2P-NPIPB14P TMX4 LDB1 ANXA11 AL034428.1 ZFX ENSG00000262879 RHOF MRPS24 ACVR2A NPC2 GTF3A NANP GNG7 E2F4 ANKRD37 STX16 USP9X
KRTAP12-1 USP8 WASHC5 FBXO30 NAA50 TLN2 RPL11 CFAP68 ENSG00000223546 PTGES3 CHEK2 CIAO2A FUT8 TMEM140 NCK1 IFIT2 RICTOR HERC4 GPAM DPP7 NFIC LIAS CAMSAP1 PHF2 CRYBG3
WBP2 AC048341.2 AL008635.1 FRS3 AC005256.1 HADH ITPR3 CBR1 CYB561 PSMD14 AC005789.1 ENSG00000188002 ENSG00000229862 TNFSF9 REPIN1 SNAP47 ATF6-DT TPR ZNF175 CELA3A UNC119B WDR13 CEP192 VPS37C RANBP2
TINAGL1 NALCN-AS1 ZNF692 MBD4 SEC31A C9orf72 GEM YEATS2 KIAA0825 ENSG00000225760 PPP1R12A TDRD7 PIDD1 CCDC3 SF3A2 CREBBP ENSG00000260519 ENSG00000227775 MTDH ENSG00000259164 UBE2C ADAMTS1 ENSG00000259788 AKT1S1 IQCC
MTRFR TSPAN10 NAMPT BTG2-DT ZSCAN32 WDR75 CARS2 MZT2B OTULIN COL6A4P1 PIWIL4 SCAPER SLC41A3 TRIM69 RPL30P12 AC125494.1 H2BC26 MMADHC ZBTB44-DT NUTM2A-AS1 SEC22A MIR5695 CEP19 ENSG00000204060 XPNPEP3
LOC124900311 SETDB1 MTMR4 GPER1 ADGRV1 GNL3 UBP1 TMEM186 ARIH1 GTF2IP12 TSTD2 DYNC1I2 ERO1A MSRB1 SLC7A6 CEP57 PPP3R1 TMEM30A-DT NSMCE2 MAPK12 HDLBP KDM1A SAMD14 GAB2 ENSG00000280303
RNU2-37P TXNL1 TP53I13 AFP TMEM250 DPH7 TIMM17A AC005944.1 LRP12 GDPD5 RNU7-27P IFT122 HMGA1 AC083900.1 SHQ1 THUMPD1 UBE4A KBTBD6-DT CCDC106 TMEM42 TMEM127 BRCA1 CRNKL1 SPTAN1 PDCL
ZNF200 TMEM170B WNT5B PLOD3 GRPEL1 MPZL3 ELF1 ARRDC2 ALAD RPS6KA4 WDR5B FICD PHF23 SNORD26 KRT8 REEP3 AL161772.1 RBM15 FBXL19 POU6F1 TMEM150B GCNT3 RAPGEF2 HTD2 SMG1P3
ENSG00000249898 NAGK ZHX1-C8orf76 HOXB3 CORO1A SLC10A7 BCL9 MTERF1 ZBTB45 DNHD1 KIF9 PFKFB4 AC073957.1 FBXO42 NDUFA5 AC005523.1 KIAA0753 EEF1AKMT1 ENSG00000229947 RABL2B FBXO48 TJP3 EPM2AIP1 ENSG00000272273 NOAZFP
MIDN AHCTF1 ARL14EP ANXA4 RPL22L1 RAB11A ENSG00000260285 ENSG00000228265 SLCO2B1 ENSG00000272525 GCAT PFKFB2 NSMF LRIF1 NDUFA12 DIAPH3 MORF4L2 H2BC17 KIF20B SNAPC5 POLI AC064801.1 SUMO2 ME2 ASB8
TKT SEPTIN7P2 AP001180.2 ENSG00000253603 NHLRC1 PSMA7 TXNIP INSR CDKN1A RNU6ATAC CDYL PRDX1 AL136131.3 AURKAIP1 JMJD6 LINC00941 FAM174C SEC22C TICRR ZNF362 C15orf61 LINC02984 LINC01607 EXOC7 NME2
ZBTB7B APLF METTL25B SMAD4 TBKBP1 RNA5SP60 SLFN11 RRP1 MRPS33 GNE LCLAT1 DHX40 PYM1 AC005614.1 BAG1 ZSWIM7 LINC02683 MIR6090 CYTH1 ENSA ATP13A1 ENSG00000277072 PTS SKIDA1 EFHB
SRSF9 KMT2D AKR1B15 TRAPPC4 PACSIN2 CHID1 PRMT7 RAB11B-AS1 RLF TESC LSP1 ZNF784 AL732314.6 CENPN ANKRD17 G3BP1 LINC01562 EAPP CDC45 BUD31 EARS2 CREB1 NBR2 AC009133.4 AC106028.2
MRTFA EMSY AC034102.3 TUBB4B CRAT CD164 ENSG00000235354 SLC46A1 RPS6KB2 TRMT5 UBE2I MBD6 DET1 CCDC191 PFDN2 MIR4479 ZNF143 GALC SGSM3 UPF1 DNAJC2 ADNP UBE2T ZNRD2 TFCP2
CHMP2A AC008115.1 NEK8 PREPL IFNGR2 CFAP119 ENSG00000272677 GZF1 MYG1 LOC101929532 TRIM16 HHAT TOR2A H2BC21 DBF4 LOC124903372 ARRDC3 TWF2 C19orf38 ENSG00000269038 SELENOK AL353708.3 HSP90B1 COX18 EXD3
H3C12 AC027288.1 ENSG00000259753 LEKR1 LINC00479 MTCL2 SNAPC3 C2CD3 DTYMK EMC7 NCSTN ENSG00000279865 MAGOH-DT NDUFAF4 UNK MIF4GD ZNF598 ENSG00000196096 PIP5K1A RPS13 AL158152.2 NME3 AC142472.1 UTP3 AHCYL1
PANK4 AC011450.1 ENSG00000180385 TAF2 LSM14A SLC38A4-AS1 CC2D1B RN7SL346P ENSG00000255968 RPN2 NFE2 RNU6-707P ENSG00000261202 MAPK13 TBP C12orf75 RB1 EVI5 ZBTB14 TP53I3 ENSG00000205682 CPM NSUN6 SEMA3F LPGAT1
IMMP1L CDC16 ASF1B ZNF398 SLC7A5P1 NDFIP2 CCNI APTX ENSG00000235151 PLAC8 MMP24OS HIBADH MTTP AC015802.4 LMLN C2orf68 STIL TMEM160 PDP1 ZNF837 PLEC NQO1-DT EMG1 MRNIP-DT EDF1
AC009086.2 MTF2 RNU2-63P SYVN1 AKR1E2 DUSP22 PLA2R1 TRAF2 ATXN2L TIPIN SLC8B1 C9orf163 SLC25A24 CD68 LOC101927993 MIR4470 E2F6 LINC02981 AANAT TXNDC17 UGCG POFUT4 GAA TPD52L1 FRAT2
ZNF268 AC008735.2 PPFIA3 STAG3L5P CYB5R2 NCK1-DT PITPNC1 MILIP H2AC12 LINC01145 ENSG00000273004 RPUSD2 GLUD1 ACADVL USP15 MED20 MRPL2 INO80B TPM4 MIR4482 DPY19L4 MAK16 LOC101927687 F2RL3 IFT25
TAF9 CENPU SRRM5 RN7SL525P LINC02410 ZNF860 MAP7D1 CPPED1 REV3L ST6GALNAC6 EIF3H PRP4K FAHD2A LINC02901 SFXN2 CYTH2 PNKP MSANTD2-AS1 RAD9A LMF2 NHEJ1 CCNA2 USP34 NPC1 CLASP2
ATAD3B FZR1 FBXL13 PTPN22 AC002470.1 ZYX TRAPPC2L RPL37A-DT FUS EVI5L THRAP3 AP005262.2 CEP290 YTHDC1 RNF170 WDR20 ASCC3 ARPC5 IPO9-AS1 AC090115.1 ENSG00000280417 LATS1 COPS2 LOC100419318 MBD1
PPIL3 DST TXLNA AC004702.1 VIPAS39 SEC24C FIBP PPIG GIT2 ZCCHC2 ENSG00000280129 ENSG00000156273 HCN3 UBAC2 APOO AUNIP LIMA1 EFCAB14 ENSG00000266473 SIL1 UST WDR4 UTP11 POP4 YAE1
CRYBB2P1 AC126696.1 TECR AP003059.2 ALOX12B CCL26 CD28 TMEM39B DNLZ LOC105370532 CWC22 LMNA TSLIG2 QTRT2 ENSG00000223899 TDP2 ZFAT BIRC2 STAG3L4 MARCHF6-DT TMEM135 NFE4 MIR4727 BASP1-AS1 BAZ1A-AS1
